Gene set: hindered
Species: Homo sapiens
Database: Harmonizome dataset GeneRIF Biological Term Annotations
Set type: biological term
Association: gene-biological term associations from literature-supported statements describing functions of genes
Measurement: association by literature curation

Genes (17):
CYP19A1, E2F1, F13A1, F2, GSK3B, HTT, NFE2L2, NFKB1, POLR1A, PRKACA, SASS6, SNCA, STT3B, TNNC1, TNNI3, TP53, UGT2B7
